Transcription factor: Fosl2 (fos-like antigen 2)
Species: Mus musculus
Database: DoRothEA
Confidence scale: A (highest, curated) to E (lowest, predicted from motifs or co-expression)

Confidence B, positive mode of regulation (11):
Tgif1, Brca1, Ccr4, Clu, Mafk, Plaur, Nos2, Ndrg1, Mmp13, Fosl1, Bcl6
